microRNA set: negative regulation of Arp2/3 complex-mediated actin nucleation (GO:0034316)
Species: Mus musculus
Database: miEAA, GO Annotations indirect mature

microRNAs (1):
mmu-miR-758-3p
